# HDGF (heparin binding growth factor)

Organism: Homo sapiens
Source: TransmiR v3, ChIP-seq

Level 1: binding at a predicted promoter (18):
hsa-mir-10401, hsa-mir-1180, hsa-mir-12136, hsa-mir-130b, hsa-mir-301b, hsa-mir-3180-2, hsa-mir-3648-1, hsa-mir-4477a, hsa-mir-4530, hsa-mir-4667, hsa-mir-4755, hsa-mir-6511a-2, hsa-mir-661, hsa-mir-6724-1, hsa-mir-6724-3, hsa-mir-6770-2, hsa-mir-6799, hsa-mir-8089

Level 2: binding at a promoter supported by high-throughput data (5):
hsa-mir-1913 hsa-mir-3153 hsa-mir-3912 hsa-mir-6806 hsa-mir-933
